# Naive Cd8+ T Cell (id:447)

Organism: Homo sapiens
Source: Enrichr library HuBMAP ASCT plus B augmented w RNAseq Coexpression
Set type: marker genes of a cell type
Resource: https://hubmapconsortium.github.io/ccf-asct-reporter/

Genes (101):
- BIN2 (bridging integrator 2)
- CCR7 (C-C motif chemokine receptor 7)
- CD2 (CD2 molecule)
- CD244 (CD244 molecule)
- CD247 (CD247 molecule)
- CD28 (CD28 molecule)
- CD3D (CD3 delta subunit of T-cell receptor complex)
- CD3E (CD3 epsilon subunit of T-cell receptor complex)
- CD3G (CD3 gamma subunit of T-cell receptor complex)
- CD40LG (CD40 ligand)
- CD48 (CD48 molecule)
- CD5 (CD5 molecule)
- CD52 (CD52 molecule)
- CD53 (CD53 molecule)
- CD6 (CD6 molecule)
- CD8A (CD8 subunit alpha)
- CD8B (CD8 subunit beta)
- CD96 (CD96 molecule)
- CST7 (cystatin F)
- CTSW (cathepsin W)
- CXCR3 (C-X-C motif chemokine receptor 3)
- CYTIP (cytohesin 1 interacting protein)
- DOK2 (docking protein 2)
- GBP5 (guanylate binding protein 5)
- GIMAP5 (GTPase, IMAP family member 5)
- GIMAP7 (GTPase, IMAP family member 7)
- GNLY (granulysin)
- GPR171 (G protein-coupled receptor 171)
- GPR174 (G protein-coupled receptor 174)
- GRAP2 (GRB2 related adaptor protein 2)
- GZMA (granzyme A)
- GZMB (granzyme B)
- GZMH (granzyme H)
- GZMK (granzyme K)
- GZMM (granzyme M)
- ICOS (inducible T cell costimulator)
- IL18RAP (interleukin 18 receptor accessory protein)
- IL2RB (interleukin 2 receptor subunit beta)
- IL2RG (interleukin 2 receptor subunit gamma)
- ITGAL (integrin subunit alpha L)
- ITK (IL2 inducible T cell kinase)
- JAML (junction adhesion molecule like)
- KLRB1 (killer cell lectin like receptor B1)
- LCK (LCK proto-oncogene, Src family tyrosine kinase)
- LTB (lymphotoxin beta)
- NCR3 (natural cytotoxicity triggering receptor 3)
- NKG7 (natural killer cell granule protein 7)
- P2RY10 (P2Y receptor family member 10)
- PRF1 (perforin 1)
- PTPRC (protein tyrosine phosphatase receptor type C)
- PTPRCAP (protein tyrosine phosphatase receptor type C associated protein)
- PYHIN1 (pyrin and HIN domain family member 1)
- S1PR4 (sphingosine-1-phosphate receptor 4)
- SASH3 (SAM and SH3 domain containing 3)
- SELL (selectin L)
- SH2D1A (SH2 domain containing 1A)
- SIRPG (signal regulatory protein gamma)
- SIT1 (signaling threshold regulating transmembrane adaptor 1)
- SLAMF1 (signaling lymphocytic activation molecule family member 1)
- SLAMF6 (SLAM family member 6)
- TAGAP (T cell activation RhoGTPase activating protein)
- TBC1D10C (TBC1 domain family member 10C)
- TBX21 (T-box transcription factor 21)
- THEMIS (thymocyte selection associated)
- TIGIT (T cell immunoreceptor with Ig and ITIM domains)
- TNFSF8 (TNF superfamily member 8)
- TRAC (T cell receptor alpha constant)
- TRAF3IP3 (TRAF3 interacting protein 3)
- TRAT1 (T cell receptor associated transmembrane adaptor 1)
- TRAV12-1 (T cell receptor alpha variable 12-1)
- TRAV12-2 (T cell receptor alpha variable 12-2)
- TRAV12-3 (T cell receptor alpha variable 12-3)
- TRAV13-1 (T cell receptor alpha variable 13-1)
- TRAV14DV4 (T cell receptor alpha variable 14/delta variable 4)
- TRAV17 (T cell receptor alpha variable 17)
- TRAV19 (T cell receptor alpha variable 19)
- TRAV21 (T cell receptor alpha variable 21)
- TRAV29DV5 (T cell receptor alpha variable 29/delta variable 5)
- TRAV4 (T cell receptor alpha variable 4)
- TRAV8-2 (T cell receptor alpha variable 8-2)
- TRAV8-6 (T cell receptor alpha variable 8-6)
- TRAV9-2 (T cell receptor alpha variable 9-2)
- TRBC1 (T cell receptor beta constant 1)
- TRBC2 (T cell receptor beta constant 2)
- TRBV19 (T cell receptor beta variable 19)
- TRBV2 (T cell receptor beta variable 2)
- TRBV20-1 (T cell receptor beta variable 20-1)
- TRBV27 (T cell receptor beta variable 27)
- TRBV29-1 (T cell receptor beta variable 29-1)
- TRBV3-1 (T cell receptor beta variable 3-1)
- TRBV5-1 (T cell receptor beta variable 5-1)
- TRBV5-4 (T cell receptor beta variable 5-4)
- TRBV6-5 (T cell receptor beta variable 6-5)
- TRBV7-2 (T cell receptor beta variable 7-2)
- TRBV7-9 (T cell receptor beta variable 7-9)
- TRBV9 (T cell receptor beta variable 9)
- TRDC (T cell receptor delta constant)
- TRGC2 (T cell receptor gamma constant 2)
- TRGV10 (T cell receptor gamma variable 10 (non-functional))
- UBASH3A (ubiquitin associated and SH3 domain containing A)
- ZAP70 (zeta chain of T cell receptor associated protein kinase 70)
